# Acute rhabdomyolysis

Organism: Homo sapiens
Source: Human Phenotype Ontology gene annotations

An acute form of rhabdomyolysis.

Genes with this phenotype in their diseases (7):
- ATP2A2 (ATPase sarcoplasmic/endoplasmic reticulum Ca2+ transporting 2): Rhabdomyolysis 2 (OMIM:621236, 19/19)
- CACNA1S (calcium voltage-gated channel subunit alpha1 S): Malignant hyperthermia of anesthesia (ORPHA:423, occasional)
- CTDP1 (CTD phosphatase 1): congenital cataracts-facial dysmorphism-neuropathy syndrome (OMIM:604168); Congenital cataracts-facial dysmorphism-neuropathy syndrome (ORPHA:48431, occasional)
- LPIN1 (lipin 1): myoglobinuria, acute recurrent, autosomal recessive (OMIM:268200)
- PGAM2 (phosphoglycerate mutase 2): Glycogen storage disease due to phosphoglycerate mutase deficiency (ORPHA:97234, occasional)
- RYR1 (ryanodine receptor 1): Malignant hyperthermia of anesthesia (ORPHA:423, occasional)
- TANGO2 (transport and golgi organization 2 homolog): recurrent metabolic encephalomyopathic crises-rhabdomyolysis-cardiac arrhythmia-intellectual disability syndrome (OMIM:616878); Recurrent metabolic encephalomyopathic crises-rhabdomyolysis-cardiac arrhythmia-intellectual disability syndrome (ORPHA:480864, frequent)

Identifier: HP:0008942
Synonyms: Rhabdomyolysis, acute
Parent terms: is a Rhabdomyolysis
